# aminoacyl-tRNA ligase activity (GO:0004812)

Organism: Danio rerio
Source: FishEnrichr library GO Molecular Function 2018
Set type: genes annotated to a Gene Ontology molecular function

Genes (34):
- aars1 (alanyl-tRNA synthetase 1)
- aars2 (alanyl-tRNA synthetase 2, mitochondrial (putative))
- cars1 (cysteinyl-tRNA synthetase 1)
- cars2 (cysteinyl-tRNA synthetase 2, mitochondrial)
- dars1 (aspartyl-tRNA synthetase 1)
- ears2 (glutamyl-tRNA synthetase 2, mitochondrial)
- eprs1 (glutamyl-prolyl-tRNA synthetase 1)
- fars2 (phenylalanyl-tRNA synthetase 2, mitochondrial)
- farsa (phenylalanyl-tRNA synthetase subunit alpha)
- farsb (phenylalanyl-tRNA synthetase subunit beta)
- gars1 (glycyl-tRNA synthetase 1)
- hars (histidyl-tRNA synthetase)
- iars1 (isoleucyl-tRNA synthetase 1)
- iars2 (isoleucyl-tRNA synthetase 2, mitochondrial)
- lars1a (leucyl-tRNA synthetase 1a)
- lars1b (leucyl-tRNA synthetase 1b)
- lars2 (leucyl-tRNA synthetase 2, mitochondrial)
- lrrc47 (leucine rich repeat containing 47)
- mars2 (methionyl-tRNA synthetase 2, mitochondrial)
- mrpl39 (mitochondrial ribosomal protein L39)
- pars2 (prolyl-tRNA synthetase 2, mitochondrial)
- polg2 (polymerase (DNA directed), gamma 2, accessory subunit)
- qars1 (glutaminyl-tRNA synthetase 1)
- rars1 (arginyl-tRNA synthetase 1)
- rars2 (arginyl-tRNA synthetase 2, mitochondrial)
- sars1 (seryl-tRNA synthetase 1)
- sars2 (seryl-tRNA synthetase 2, mitochondrial)
- tars1 (threonyl-tRNA synthetase 1)
- tars3 (threonyl-tRNA synthetase 3)
- vars1 (valyl-tRNA synthetase 1)
- vars2 (valyl-tRNA synthetase 2, mitochondrial)
- wars2 (tryptophanyl tRNA synthetase 2, mitochondrial)
- yars1 (tyrosyl-tRNA synthetase 1)
- yars2 (tyrosyl-tRNA synthetase 2, mitochondrial)
